Transcription factor: Kmt2b (lysine (K)-specific methyltransferase 2B) (part 1 of 5)
Species: Mus musculus
Database: TFLink, small- and large-scale evidence

Targets (15032):
Sec61a2, Kbtbd4, Aard, Mdm4, Lin54, Cfap298, Pcdhgb1, St13, Prkca, Gm8108, Ap3d1, Chst10, Pex5l, Agfg1, Gprin2, Vgf, Cep295, Unc50, Cotl1, Unkl, Ece2, Ano4, Hmgcr, Arfgef2, Dcxr,
Psors1c2, Zfp950, Cdc37, Ankrd40cl, Ccdc18, Ffar4, Nt5dc3, Ano2, Mcm4, Zfp605, Them7, Kif7, Tmem179, Rxfp2, Icosl, Tmed10, Pik3ap1, Gm19345, Zfp54, Dock3, Extl3, P2rx4, Sigirr, Zc3h4, Phf12,
Pgls, Prickle4, Crtc3, Tnfaip6, Snx11, Zwint, Itm2b, Atp23, Smarca1, Sars2, H2ac18, Gm10604, Psma4, Zscan12, Mcm3, Kpna3, Gm12830, Cnot1, Rab30, Cox14, Mtap, Snrnp40, Pkia, Chmp2b, Fbxl20,
Srsf1, Cilp2, Pin4, Leprotl1, Gle1, Gtf3c5, Idnk, Gm37988, Ppdpf, Pus1, Cybc1, Amn1, Pcdhb22, Ebf1, Znhit3, Tnrc18, Hfe, Gp1bb, Stk39, Ggps1, Mrps28, Dtx4, Rnase12, Serpinb9, Ruvbl1,
Bet1l, Smdt1, Gpr173, Chd5, Nckap5, Rtf1, Ppp1r21, Smim10l2a, Akr1a1, Areg, Fam47e, Casp2, Zfp957, Slc17a6, Ajm1, Pot1b, Mrgprf, Mcee, Ldha, Cep72, Polr2l, Zmym1, Zmynd12, Majin, Mapk13,
Myo15b, Il27ra, L3mbtl4, Tnfsf13, Arhgap19, Il7r, Pdgfrb, Naprt, Mrpl44, Adh6b, Rnf7l, Sstr4, Garnl3, Snx21, Lmna, Dner, Stpg3, Qprt, Wdr77, Zkscan2, Slit1, Dpysl3, Cinp, Crip2, Mthfd2,
Cacfd1, Cdh20, Rpsa, Sdccag8, Ift27, Mbtd1, Gm5148, Nr1h3, Rasgrp4, Apobec3, Herc6, Dtx2, Il1rn, Nans, Sybu, Cox17, Dcps, Rnf207, Atp6v1g1, Spag6, Hs3st3a1, Calcrl, Epn1, Kit, Hilpda,
Utp14b, Tceal3, Cacng2, Senp2, Gngt2, Nck1, Lrrc18, Apobr, Hpcal1, Nipsnap2, Slitrk5, Pls1, Flcn, Kcnt1, Dnai1, Rab44, Eif3j1, Glb1l2, Fgd3, Kcnd1, Rnf32, Frem1, Ctsw, Slc1a3, Ttc41,
Gramd1a, Npas2, Prps1, Ttf2, Csrnp3, Lypla2, Atp5mc3, Macrod1, Tmem220, Nwd1, Znfx1, Serbp1, Ndufv1, Arap2, Bbs9, Mosmo, Rad51c, Psme2, Vma21, Rnf40, Nudt1, Ints4, Gucy2e, Gstp2, Aplp2,
Nenf, Map3k21, Evc2, Meltf, Anks1, Neurl1a, Tapbpl, Csgalnact1, Rufy2, Nek6, Tle5, Polr3gl, Efhd1, Cops2, Mapk7, Got1, Tbc1d22a, Ywhab, Hsp90b1, Ace, Kctd9, Mrm2, Zfp619, Il10rb, Smg7,
Sh3tc1, Dnaaf4, Exd2, Scamp4, Gjc1, Tom1l1, Rpusd3, Pcdhb11, Slc7a10, Tubd1, Gnao1, Hk2, Emb, Rspo2, Prrt2, Aktip, Igfbpl1, Tbck, Pycard, Slc35c1, Pdzd8, Klra2, Tmem47, Qtrt2, Gspt1,
Ddx50, Lep, Adamts8, Gpr25, Slc39a9, Micall2, Inpp5k, Aspg, Scube2, Numb, E130208F15Rik, Hat1, Aifm1, Tmem216, Dvl1, Eif4g3, Tpgs2, Dennd4a, Cacnb1, Megf11, Pcdh10, Fstl3, Sec63, Mecom, Jsrp1,
Ccdc88c, Cacna2d4, Htr2c, Cthrc1, Etfbkmt, Wdfy1, Pdxp, Sntg2, Adarb2, Thumpd2, Cpz, Adamts18, Gpr137, Kbtbd11, Cald1, Lck, Ube3c, Slc29a2, Pheta1, Mepce, Fam219a, Pigq, Parp16, Eef1akmt4, Cic,
Akap9, Gins2, Dcaf13, Agpat2, Tktl2, Hes5, Tceanc, Tctn3, Gm10754, Col12a1, Urgcp, Lancl2, Adam33, Ncoa1, Rpp14, Mbd5, Fanci, Gipc1, Sppl2a, Piga, Phox2a, Krt27, Lurap1l, Smim24, P3h3,
Dctn3, Phka2, Mzb1, Mettl17, Pip4p1, Fam174c, Pdcd6ip, Cul2, Gabra1, Gpr137b, Mdfi, Bicdl1, Snn, Aifm2, Metrnl, Mia2, Fam229b, Ifi204, Rab11fip5, Brd8, Rnh1, Glrx, Spg11, Cpxm2, 2810021J22Rik,
Rara, Adam19, Rbm20, Dcc, Sprtn, Ptk7, Cebpb, Pgam5, Gm20390, Ndfip2, Zfp788, Exog, Baiap3, Gm14401, Dnajc22, Cnot6l, Micu1, Lmbrd1, Zmiz1, Zfp397, St3gal3, Ipo8, Brsk1, Pcbd2, Fancc,
Sdhc, Krtap1-5, Pold3, Zfp938, Vapa, Cep19, Igf2r, Nfxl1, Pcbp3, Arhgap23, Rxylt1, Tnfsf12, Snrpe, Spon2, Tgfbrap1, Garin3, Gm29394, Avl9, Crym, Rad52, Msantd2, Slpi, Pcf11, Tom1, Dtwd1,
Abcg4, Anxa6, Aste1, C1rl, Mtres1, Chad, Prdm16, Arid1a, Polg, Cirbp, Dtymk, Chchd1, Dlk1, Eloc, Cdk16, Rufy3, Rcan1, Xkr4, Bap1, Pik3r4, Samd15, Pygm, Mcm9, Igf2, Cfap70,
Serac1, Clgn, Rps18-ps6, Rad51d, Ttc22, Kdm5b, Mad2l1, Eif5b, Igsf3, Clic1, Emg1, Zfand2b, Vwa5b2, Fkbp15, Trem2, Mpst, Hrob, Larp7, Erc2, Zfp428, Hmg20a, Ube2z, Gdf10, 8030474K03Rik, Kdm4b,
Plekhg5, Gbp7, Rnf111, Lypd1, Cdc27, Zik1, Zfp11, P2ry2, Glud1, Cdh8, Zfp300, Nme2, Tnfrsf19, Meis2, Nupr2, Efnb3, Ppp1r26, Hrh2, Cenpa, Zfp609, Angel2, Rhoh, Hnrnph2, Morf4l1, Arl6ip6,
Umad1, Tsacc, Tmem143, Chd3, Vwa8, Ddx49, Gtf2h1, Mprip, Sat1, Hinfp, Lyzl6, Fndc3c1, Lypd6b, Casp12, Rufy1, Cep43, Gnpda2, Plekhb1, Mapk8ip1, Polr3a, Prcc, Ulk1, Bcl2l1, Myo3b, Mrs2,
Sdc1, Grpel2, Cstb, Fblim1, Cldn15, Atp6v1e1, Noxo1, Sorcs2, 2310061I04Rik, 6820408C15Rik, Cfap54, Rtn4rl1, Enpp1, Syt4, Fuca1, Dapk1, Sgcd, Asz1, Cds2, Slc35a1, Prok2, Cldn5, Serpinb1c, Crygc, Tomm70a,
Fam186a, Ccdc172, Gne, Cox5a, Nalf2, Tnfsf4, Tacc2, Kcne1, Iars1, Gpatch2, Zfp865, Sh3glb2, Lpl, Nanp, Mthfsd, Chchd6, Tpm4, Chst1, Cit, Mdga1, Clta, Ucn, Ppp4r3b, Plcd1, Pcdh15,
Bud23, Kiss1r, Armh1, Ldb1, Slc25a17, Spaca1, Ffar3, Zc2hc1a, Timp1, Pgr15l, Ppm1j, Brpf3, Rab2a, Cnr1, Pogz, Tram1, Kifap3, Arih2, Armh3, Nmbr, Meiob, Sec31a, Nek2, Rpl37a, Tmem203,
Glce, Zfp606, Hpn, Cdh3, Srxn1, Bach1, Vps13c, Ndufa9, Lsm3, Mybpc2, Pum2, Ptchd4, Map7d1, Itga4, Dr1, Tardbp, Atp6v0e2, Ubac2, Smarcc2, Mageh1, Col9a2, Sall3, Mpzl2, Trim25, Col5a2,
Ftcd, Dcun1d1, Mansc1, Adi1, Ppp2r2d, Mettl21e, Cbr1, Lipt2, Rusc1, Maneal, Nup93, Vps18, Zfp120, Ldb3, Nanos1, Gm3411, Gm3739, Atp6ap2, Ryr2, Il18r1, Phc3, Zfp689, Pdhb, Cox8a, Il12rb2,
Tmem70, Socs7, Rnf141, Ophn1, Nr2c2ap, Prss32, Wdr36, Sacs, Olfml2b, Mapk10, Txnrd2, Gpc1, Trappc2, Tlr8, Ptdss1, Sdhb, Tyw2, Sphkap, Acaa2, Arhgap31, 4933424G06Rik, Prss56, Arel1, Cul4b, Csnk1e,
Cd68, Cxcl16, Gpr88, Kcnq3, Tstd2, Etnk1, Piezo1, Zfp995, Kmt5c, Il6st, Clspn, Col2a1, Srgap2, Ncald, Pbdc1, Setd5, Mthfd1, Pold2, Dusp14, Dvl2, Cmtm1, Tmem198b, Csgalnact2, Lsm6, Sipa1l2,
Cxcl1, Ankrd6, Carm1, Slc22a5, Myo7b, Tmem248, Hs3st1, Psme3ip1, Rbak, Bcl6, Baalc, Txndc16, Cxcl10, Chka, Prss21, Atp5mc2, Mrps23, Tmem242, Zfp791, Atn1, Gsdme, Pot1a, Myof, Stk25, P4ha1,
Dctn6, Fbxo41, Rasgrp1, Cspg5, Sergef, Rpl23a, Dnlz, Gkap1, Igbp1, Hdgfl1, Ncbp3, Mapk9, Git2, Spata45, Mymk, E2f2, A730061H03Rik, Capn12, Aurkaip1, Pla2g2e, Btla, Kntc1, Lmtk3, Gm29427, Gmcl1,
Crybb3, Zfp398, Rpia, Exosc8, Lrrc39, Plekha6, Eif3b, Nphs2, Sde2, Zfyve26, Man1a2, Pde1c, Mtor, Mphosph8, St8sia1, Mars1, Six4, Arfip1, Prss35, Rpl10, Slc7a2, Chst9, Dipk1c, Dusp28, Exoc2,
Myo9b, Gmps, Gpr135, E030018B13Rik, Noa1, Gigyf1, Rhog, Nrg4, Acy1, Mt4, Dclk1, Tnfsf8, Srd5a3, Dmp1, Iffo2, Heatr5b, Mre11a, Hp1bp3, Igfbp4, Prmt3, Pigm, Mix23, Ppp1r3e, Afg2a, Rbm38,
Limk1, Slc15a3, Pdlim5, Pet100, Pfn2, Mal, Ctdsp2, Ptpn3, Lmtk2, Gpr4, Ppp1r12a, Adck5, Parm1, Agpat4, Lamb3, Eif4g1, Sez6, 5730596B20Rik, Arhgef4, Lipo3, Zfp146, P2ry10, Gucy1a2, Map3k5, Gm7276,
Thumpd3, Fmnl3, Ankrd52, Wdr89, Myo18a, Psen2, Selenok, Efcab6, Ccdc121rt3, Shisa8, Irf1, Sfrp4, Fuz, Socs2, Lrrk1, Rpl4, Emsy, Fmnl2, Gsg1l, Otud6b, Gltp, Sap30, Smad3, Sdf2, Zc4h2,
Ano10, Lmo7, Bak1, Aimp2, Ttbk2, Bace1, Cav2, Mbd3, Dhfr, Hspa1l, Abcc9, Gapdh, Pim2, Rilpl1, Rassf6, Mtfr1, Zan, Kifbp, Ascl5, Eif2s1, Il22ra1, Sox1, Pdpr, Atmin, Aup1,
Cbx8, Grk6, Ppia, Mettl9, Cd80, Glt8d1, Vma22, Dock5, Mcm7, Tmx2, Srpra, Tfe3, Dlk2, Tmsb15a, Pald1, Ylpm1, Frg1, Tppp, Rps6ka5, Plekhh1, Pcolce2, Aars2, Oasl1, Gm20661, Pelo,
Ecm1, Pdzd4, Prdm10, Relch, Eri1, Pigo, Elmo2, Rbbp6, Tubgcp6, Nfam1, Pfkm, Bckdhb, Tmem100, Sema4b, Ms4a13, Rnft2, Rerg, Trim41, Slco3a1, Arhgap27, Hs3st3b1, Prm2, Usp37, Sec14l4, Cmklr1,
Lgi1, Mis12, Atrn, Kdm1b, Cab39, Baz1a, Rassf1, Nudcd2, Zfp523, Rspo1, Ints10, Cd53, Radx, Zdhhc20, Bud31, Fkbp6, Zc3h18, Adgrv1, Dnajc5g, Rab11fip2, Apba3, Prpf40a, Hdac1, Taf1b, Dus2,
Lpar1, Fsd1l, Poc5, Sh3bgr, Ado, Cfap119, Lin9, Oxtr, Copa, Setd7, Cerk, Myorg, Pomgnt1, Adam11, Mthfd1l, Ccm2, Cacna2d1, Pik3c3, Epdr1, Efcab5, Dpf1, Bola1, Amhr2, Zfp951, Catsperg1,
Dcph1, Syap1, Klf2, Stk36, Rala, Sertad1, Eef1b2, Slc35f6, Lgals8, Fbxo15, Mnmip1, Slc13a4, Ppa2, Nup85, Rhoa, Atp1a1, Adprm, Cep97, Zmynd11, Hist1h2ap, Ddx19b, Kmt2e, Klf14, Rapgef6, Enah,
Tex26, Exd1, Bloc1s3, Ndufb11, Ccdc186, Ptp4a3, Ccl27a, Cip2a, Gtf3c2, Pla2g10, H2-Q2, Raph1, Atad3a, Arhgef17, Abca9, Polr2c, Cd34, Dcdc2c, Pacrgl, Ubald1, Rsrc2, Wdr1, Cldnd2, Rab25, Sf1,
Parp14, Tmem45b, Spaca6, Slc38a2, Get3, Ssh2, Gpt2, Gstm3, Washc4, Siah1b, Plaat5, Fbxo42, Tmem209, D2hgdh, Txlnb, Vps4a, Cers3, Pura, Mrps14, Nr3c2, Ift54, Dmtn, Mt1, Gins1, Dio3,
Laptm4b, Atf7ip, Mc4r, Ndn, Rims2, Ing3, Gm5784, Smg6, Csdc2, Zhx2, Timm22, Prokr1, Capn10, Fpgt, Sv2c, Smpd2, Xpnpep3, Fgf22, Zfp202, Shisa2, Dppa3, Ift52, Nobox, Fgfr1, Akap10,
Snx7, Gmeb2, Dph1, Eif3e, Pcdhgc5, Rxfp4, Chrna9, Ddx39b, Pelp1, Cmtm7, Cfap299, Zfp429, Soat2, Zhx1, Celf4, Snx29, Ldah, Zic1, Shmt2, Hspb2, Tsc1, Adam12, Etfb, Pgap1, Tspan2,
Baz2b, Slc26a2, Sgo2, Tubgcp4, Tmem91, Msmb, Ttll1, Fut1, Tirap, Gm9955, Mettl26, Styxl1, Copz1, Efnb1, Wiz, Scand1, Csmd1, Otud7b, Eif2d, Ndufb10, Wfikkn2, Mrpl15, Zfyve28, Pou5f1, Gmip,
Gas2l1, F2r, Il17rd, Ccdc24, Fcf1, Tgfbr3l, Oprk1, Cpt1b, Jarid2, Bcan, Scaf11, Baz1b, Gnb2, Card10, Usp10, Gabrr2, Hhat, Fbl, Larp1, Nynrin, Taok3, Arhgap10, Gramd2b, Zfp963, Mboat4,
Asic4, Syngr1, Slc2a4, Sh3bp2, Fate1, Vps11, Ehd2, Map4k2, Zfr, Blmh, Brd3, Obsl1, Xk, Naa11, Srbd1, Afp, Wasl, Jag1, Eif3h, Abi3bp, Bloc1s2, Rpusd4, Suv39h2, Gstt3, Shfl,
Dhrs9, Ibtk, Il20rb, Dnajc28, Fam168a, Foxi1, Fam227b, Ripk4, Fbxl21, Dhtkd1, Zfp383, Fem1c, Rfxap, Atxn7l2, Zhx3, Syt17, Wdr19, Csde1, Ces4a, Mapk15, Dhrs1, Bin2, Nrf1, Cfap184, Shisal2a,
Spats1, Mrpl10, Ppp2r3a, Per1, Lactb, Arhgef25, Mapkapk3, Psme1, Mzf1, Eml3, Mrpl36, Golga7, Dlgap2, Pax3, Comt, Trim66, Rps27l, Golga1, Zfp825, Acer2, Hspbp1, Rasgef1b, Erich5, Rgs20, Neurod4,
Lzts3, Sord, Zfp956, Isca2, Cyb561, Fcgbp, Spp1, Dusp11, Ppih, Lman2, Psmd4, Zfp426, Ipo7, Shc2, Slc25a32, Ap3b2, Ckap2, Cox6b2, Stag1, Krt13, Akip1, Zic4, Luc7l, Tmem260, Krt12,
Dsc3, Ccdc82, Ccdc126, Foxred2, Dnaaf10, Il22ra2, Uba3, Gm28042, Adam23, Mid1, Lifr, Irgm1, Crlf3, Artn, Timm13, Cystm1, Mdm2, Tango2, Unc5c, Wtip, Coro1b, Sharpin, Uhmk1, Ubn1, Zfp345,
Avpi1, Pex11a, Ptpn21, Eif3a, Nos3, Rcbtb2, Flt3, Fxn, Zfp618, Mt-Cyb, A4galt, Polr1e, Sephs1, Abhd17b, Zfp408, Grik4, Itsn2, Magoh, Lrrc14b, Syne3, Zfp60, Rtn4, Rsph10b, Erbb3, Hprt1,
Cntf, Lims2, Arap3, Kcnab1, Poglut1, Gm14326, CN725425, Strn3, Hpf1, Hsh2d, Bbox1, Cdc16, Hmbox1, Tceal9, Nbdy, Cdc50a, Ptprz1, Mkrn1, Spock3, Mtg2, C2cd4a, Ppp5c, Rbm48, Vipas39, Scn8a,
Asb2, Ap1s2, Gm5141, Grk2, Edem2, Uchl3, Prdx3, Kctd12, Gm20662, Il12a, Dcdc2b, Kcmf1, Arfgef3, Eif4e2, Eif4ebp2, Fbxw17, Wdr3, Ctdspl2, Tbx20, Frs2, Coa7, Fam89b, Trank1, Lrfn4, Prss27,
Fgf21, Tsn, Brap, Elapor1, Kmt2b, Sack1a, Erbb4, Noc4l, Rtcb, Ndufaf5, Mtss1, Mrpl43, Tmed1, Rbx1, Atf6, Hnrnpd, Cars2, Lcn2, Tmem63c, Gimap9, 1810024B03Rik, Kif3a, Nsrp1, Abhd3, Actr10,
Osbpl10, Usp1, Cpsf4l, Tjap1, Mterf1b, Cd200, H1f4, Map3k10, Kctd14, Kdm4d, Tmt1b, Rpl13a, Mpc2, Rpl32, Pdcd11, Lrp2, Commd9, Lig1, Heatr1, Prdx2, Zfpm1, Basp1, Fgf20, Gm11168, Gm6871,
Pgm2l1, Psmf1, Prorp, Trpv2, Slc39a4, Nktr, Ppp4c, Hmga2, Rtca, Col6a5, Pdlim3, Slc28a3, Fam163b, Ppp1r16b, Ccbe1, Atad5, B4gat1, Fktn, Prickle2, Nipsnap3a, Plgrkt, Ptafr, Icos, Snrpc, Gja4,
Chac1, Gm14399, Trhde, Ptprb, Nup50, Hmgn3, Ptpdc1, Gprasp1, Hars2, Pip4k2c, Cd96, Ddx59, Rxra, Pipox, Dlx2, Dazl, Gm42674, Notch1, Dipk1a, Cstf2, Ube2d3, Arhgef28, Acbd4, Clock, Alx4,
Itpripl2, Edc4, Ropn1l, Cdh2, Atg101, Haus4, Slc9b1, Acyp1, Dcn, Mroh1, Klhl36, Ell3, Ddx3x, Foxred1, Rnf14, Kcnn3, Fbxo27, Ppp1r35, Jrk, Prelid3a, Cyb5r1, Nme5, Marchf6, Rnf183, Slc25a16,
Pcdh11x, Psmb6, Gli1, Pip5kl1, Arhgdib, Cnpy1, Gal, Rtl8b, Mei4, Ctps2, Naf1, Mpzl1, Egf, Lrrc4b, Fndc7, Zfp759, Zdbf2, Sgta, Adgrb2, Cep164, Ypel1, Sec31b, Ncapg2, Sftpb, Ccer2,
Slc17a5, Gpr45, Ptbp1, 3300002I08Rik, Maff, Zfp980, Scara5, Sapcd2, Abca17, Tfap2b, Zfp575, Pnldc1, Ccnt2, Trib3, Nog, Mst1r, Diras2, Sugp2, Cfap97d2, Zfyve19, Xpot, Tma7, Gm9776, Pcnt, Carf,
Lats1, Fkbp4, S100a6, Hcrtr1, Pbk, Zfp646, Gart, Pitx3, Kcnh6, Ndufaf8, Wee1, Slc8b1, Sdr39u1, Gm20422, Ppfibp2, Creb3l4, Socs4, Zfp113, Gprasp2, Lsm4, Itgal, Ankrd13b, Zfp1008, Pcyt1b, Eif2b4,
Ino80b, Dlg4, Efhb, Ankfy1, Drc1, Ndufs7, Gbp5, Supt7l, Siglecg, Ipo9, Nek5, Cox8c, Fbxo47, Ly6e, Glt28d2, Trmo, Synj2, Mapkapk2, Dennd2b, Ip6k1, Cfap53, Ano9, Calb1, Qrfp, Mgme1,
Tcam1, Wdr37, Slc9a5, Wdr31, Arl1, Ndufa8, Oaf, Zfp750, Cyp26a1, Smyd3, Scml4, Phf1, Flvcr1, Slc25a39, Slc7a8, Sap30l, Gm19426, H1f2, Actr5, Ikzf2, Arl4c, Gabrb2, Prmt8, Zc2hc1c, Lysmd3,
Ppp1r12b, Cass4, Rgs16, H2ac12, Ccl9, Usp45, Slc24a4, Ccnq, Fam171a2, Batf, Bod1, Arhgap4, Naxd, Wdr45, Epha2, Esr2, Zpbp, Bcl2l2, Pknox1, Skic3, Zzz3, Pdcd4, Map4k3, Slc25a33, Nexn,
Atp1a2, Tmem184a, Sec61g, Cpsf2, Cfap65, Bbip1, Syt8, Inhbb, Efcab7, Faap24, Arfgap2, Wfs1, Tbc1d31, R3hdm1, Pdzk1, Pdlim1, Mpl, Cyp2ab1, Tmem87a, Ppm1g, Ugt1a8, Ltbr, Septin9, Ido1, Xpo5,
Chadl, Pls3, Serpinb6a, Irx2, Col11a1, Pikfyve, Nek3, Zbtb38, Dgke, Qpctl, Tdrd5, Zfp420, Ttc29, Dnajc1, Ulk2, Calcoco2, Ascc2, Trpm8, Prr7, Fndc8, Ralbp1, Ss18, Med26, Cyp26b1, Hexb,
Hipk3, Tmem120b, Mrps10, Cdyl, Rita1, Pif1, Bicd1, Psd2, Insm1, Tmem253, E2f7, Septin8, Ranbp2, Kdm7a, Invs, Rnf128, Cops5, Gabrg3, Cavin4, Vwa1, Tmem169, Marchf1, Mocs2, Tgfb3, Glt8d2,
Prcp, Zkscan17, Cep55, Imp3, Gtf2h4, Rps13, Dppa5a, Ints11, Spata3, Coa4, Eif4g2, Zfp454, Grhl2, Rps6kb1, Tmtc3, Papolg, Cxcr6, Caskin2, Atf1, Trim63, Setdb2, Arhgap36, Ldlrap1, Tbc1d20, Nmral1,
Spin1, Dlat, Pla1a, Taf1c, Esyt3, D630045J12Rik, Zfp236, Il17b, Lrwd1, Pum1, Cbx2, Zfp507, Elf2, Lrrc8a, Upk3bl, Mnx1, Kdm4c, Fhip2b, Ube2j2, Entpd2, Khnyn, Rsu1, Mtmr3, Kpna7, Rere,
Kcnab3, Orc2, Samd14, Tbc1d10c, Cdc37l1, Btbd18, Ezh2, Gpatch4, Kpna2, Wsb2, Mrfap1, Vcf1, Rhof, Psme4, Gm14410, Nif3l1, Fuca2, Cpm, Yme1l1, Trmt10a, Zfp110, Cct7, Cd99l2, Sfmbt1, Msl3,
Mn1, Drg2, Rpl3, Nkain2, Epc1, Smtn, Sv2b, Cenpt, Polr3d, Kcnd2, Qrfprl, Pigf, Zfp704, Vmp1, Plppr5, Gdpd5, Senp6, Washc3, Cenpn, Adh5, Rabgap1, Tigar, Evx1, Smim14, Gpatch2l,
Rhpn2, E030030I06Rik, AW551984, 4930524J08Rik, Rfx2, Rtn3, Zfp641, Higd2a, Ap2m1, Ca3, Alkbh6, Birc5, Emc4, Srpk1, Ptges2, Atg13, Nsf, Postn, Oasl2, Igflr1, Wdr59, Tiam2, Acot11, Cdh6, Mfap3l,
Fam50b, Nfil3, Cln5, Rars1, Cntn4, Ranbp17, Timm50, Kank3, Pkhd1l1, Prkar1a, Pycr2, Megf6, Crhr2, Rad50, Memo1, Cherp, Bacc1, Serhl, Zfp668, Tmod2, Il10ra, Epb41, Man2b1, Apoc1, Sepsecs,
Marchf7, Pkd2l2, Parl, Syt7, Ano3, Jak1, Prrt4, Gm20503, Fermt3, Glra3, Slc30a10, Snrnp48, Cdk5rap2, Mutyh, Slc1a2, Tbx18, Masp2, Chdh, Chchd7, Dnah1, Mrpl55, Hnrnpu, Ccdc42, Gcsh, Zfp715,
Nxnl2, Tspan3, Ubr4, Zbtb22, Cdkn2b, Klk4, Tor1b, Lama2, Ccdc162, Pla2g7, Zmym6, Mgat2, Zfyve16, Piezo2, Trarg1, Crls1, Apba1, Pter, Klf11, Mtcl1, Ppp1r16a, Tspan31, Rab10, Dedd2, Anxa11,
Rnf152, Nol4, Dcaf7, Zfp329, Rflnb, Dnajc8, Zranb3, Abracl, Nrbf2, Lsm8, Prdx1, Foxo4, Siah2, Kirrel3, Slco5a1, Pdap1, Gtpbp1, Zfp948, Zscan2, Mbd4, Azin1, Zfp57, Podnl1, Rpusd2, Pam16,
Top1mt, Slc23a2, Vamp2, Zfp740, Pdia5, Slc35g1, Sgsm3, Mmp23, Atp2c1, Paqr6, Far2, Fas, Rab38, Dzip3, Igfbp2, Gsta1, Mrps9, Cacng3, Sidt1, Fgfr4, Zfp764, Mlh3, Hadh, Klrd1, Camsap3,
2610008E11Rik, Sbf1, Fabp5, Tm9sf3, Klhl42, Mnd1, Pomgnt2, Podn, Nrp2, Il13ra1, Fgf12, Ankrd13c, Polr2e, Cntn2, Pgc, Mtfp1, Nfib, Ptch1, Tent4b, Cryba4, Fam43b, 1700056E22Rik, Map1s, Epb41l4a, M6pr,
Zfp708, Lrrc34, Ccny, Rin3, Ifi30, Mid1ip1, Map6, Gm527, Kndc1, Tagln2, Cox10, Btbd17, Dna2, Slc10a4-ps, Stac3, Phb2, Slc30a4, Sox4, Dnajb11, Pole4, Ccdc91, Optn, Wnt7b, Echs1, Myo1e,
Eif4a3, Ogdh, Xpc, Cops3, 1700010I14Rik, Stk11ip, Gm10203, Rfwd3, Adarb1, Sh3rf3, 4930553M12Rik, Mtf1, Kdm6a, Cd320, P3h1, Arl2bp, Snx15, Slc33a1, Pde4d, S1pr5, Robo1, Wbp2, Mob1b, Tln1, Nkx2-1,
Swsap1, Ak3, Rab3b, Bche, Gpn2, Lrch4, Trabd, Rbm19, Mbtps2, Rims3, Nt5c1a, Adam18, Spred1, Galnt11, Rrbp1, Egfr, Dohh, Hykk, Kctd4, Apoe, Gapvd1, Duox2, Mxra8, Tmem161a, Mettl21a,
Arl15, Rsph3a, Armc7, Slc22a21, Dync1i2, Sgf29, Grp, Hpgds, Gimap1, Ptprm, Pou2af3, Zfp809, Npy, Lcat, Adgra1, Fam117a, Ildr1, Gnat2, Ccdc159, Clmn, Cldn11, Sla, Hddc2, Ppp1r15a, Mttp,
Ktn1, Sdad1, Zfp811, Hexim1, Tbcd, Zfp296, F3, Pex11b, Cyp39a1, Pias1, Kcnk2, Nr6a1, Mms19, Brpf1, Syt5, Tlnrd1, Nmt2, Nvl, Cant1, Sec62, Cln3, Islr, Tns1, Klk8, Stard5,
Cyp2j6, Ankzf1, Tbc1d12, Tssk3, Uspl1, Cttnbp2, Slc37a2, Zbtb1, Relb, Ube2g2, Xkr6, Doc2g, Nop16, Akirin2, Tgif1, Zfp260, Tpk1, Spns1, Cpt1a, Rnpc3, Kif12, Ythdf3, Errfi1, Hmces, Rprd2,
Susd2, Loxl3, Tsr1, Rnf103, Plxnb3, Dll1, Pla2g12a, Mapre3, Rhpn1, Mef2c, Mesd, Ctf1, Rpl21, Dnai7, Rph3al, Fam131b, Acap2, Fdxr, Hltf, Sumf1, Ntsr1, Fundc2, Pdgfd, Art2b, Paxip1,
Spred2, Wdr73, Atp8a2, Chrm2, Elp2, Insrr, Plxnb2, Fancb, Rbm26, Gpbar1, Fhip1b, Dusp3, Sco1, Spata33, Hhex, Dgcr6, Ank1, Sinhcaf, Mdga2, Cul9, Dync2li1, Snx27, Sun3, Cdc42ep3, Pex10,
Tcl1, Ccar1, Prdx4, Lsm5, Aco1, C1ra, Tnks2, Amd1, A830005F24Rik, Ebf2, Myh14, Nr4a2, Zfp629, Pkib, Cpsf3, Ppm1m, Ube2a, Traf1, Cyc1, Kcns1, Dnajb1, Zfp335, Gm10717, Glmp, Ecrg4,
Zscan5b, Rasef, Pank1, Hsbp1, Fxyd2, Zfp276, Fbxo7, Eef1akmt3, Klhl23, Nags, Ccdc157, Ddx47, Cdkn1a, Tctn1, Cyp7b1, Irf6, Rgs2, Dok6, Spryd7, Cxcl12, Srms, Nxnl1, Dennd5b, Rplp1, Dazap1,
Rbsn, Dnajb3, Ccdc30, Rassf10, Pygo2, Neurod1, Rai14, Syt11, Lcn5, Thsd4, Tcte2, Dbnl, Rdh5, Elmo3, Acaa1a, Mark1, Egr4, Fam20c, Gm42688, Agpat3, Slc35d1, Gpx7, Igdcc4, Entr1, Ranbp1,
Skor1, Oga, Pyroxd2, Kcnma1, Chsy3, Eif4ebp1, Pcdh9, Nt5c, Setmar, Senp8, Pacrg, Nes, Skic8, Glul, Cep128, Cmklr2, Dgkh, Kbtbd3, Prpf6, Mpp1, Hdac8, Usp29, Cep192, Kcnh8, Asb6,
Hexd, Rdh10, Trappc8, Atp5f1a, Trpm6, Zfp942, Sdhaf4, Osbpl6, Tmem71, Zfp324, Gm9978, Abi3, Zfp94, Qsox1, Cplx1, Gde1, Nptx2, Dnmt3a, Pram1, Lamp2, Ubtd2, Dll3, Setd1b, Plxnb1, Cep170,
Tmem235, Asphd1, Zmat2, Tm2d2, Cutc, Smim29, Srm, Nkx2-9, Amdhd1, Kcnc2, Prss50, Prune2, Ramp2, C8g, Ly6k, Shisa4, Gng11, Cep131, Smpd3, Gtf3c3, Insyn2b, Cpa5, Snrpg, Cfap263, Arid4a,
Tent5a, Batf2, Rreb1, Cdh22, Cct4, Hoga1, Chrnb4, Dop1b, Hdgfl3, Kcp, Nrep, Rasgef1a, Zfp384, Bcat1, Lhx2, Slc25a45, Hif1an, Vps37b, Pax8, Iqgap3, Itprid2, Vstm5, Aurkb, Fermt2, Rabggtb,
Gm43720, Prpf39, Inip, Srfbp1, Polr1b, Lypla1, Acadm, Fam32a, Mfap2, Zfand2a, Itih4, Pdzd7, Prkaa1, Lmod3, Timm8a1, Spink10, Ago3, Hdhd3, Drc11, Dhcr24, Ephb3, Ergic1, Eaf2, Ccdc121rt2, Dhrs13,
Rwdd3, Pop5, Chrna7, Armc1, Prxl2a, Shb, Phykpl, Amer2, Pak5, Pcyox1, Plxna1, Fbxo8, Clca3a1, Rbm11, Cryaa, Gpaa1, Ddt, Mcm6, Zfp282, Bbs7, D430019H16Rik, Galnt17, Atp6v1c2, Ppfia1, Fam219b,
Abhd12, Zfp990, Top1, Apbb1ip, Lyst, Rad54l, Oat, Ly75, Bspry, Zkscan16, Spint1, Asap3, Fbxo9, Sgcb, Zw10, Tek, 6330409D20Rik, Zng1, Kctd21, Tbx5, Spats2l, Clstn1, Rbm5, Nudcd1, Tmem64,
Shcbp1, Mib2, B930094E09Rik, Psd3, Galnt4, Abhd13, Prpf38b, Gsto2, Caprin1, Rab21, Dact3, Znrd2, Celf5, Tubb5, Dpep3, Map2k7, Gmfg, Zfp839, Zfp821, Ptchd1as, Ttpal, Chst11, Ints9, Taf4, Ryr1,
Cenpv, Hus1b, Slc6a21, Cdkl5, Zfp128, Ube2m, Phkg1, Tomm7, Pdgfc, Rgl3, Otop1, Fam228b, Mocos, Zdhhc18, Aqp6, Dab2, Cspg4, Atg2b, Tmem130, Foxj1, Elp3, Snu13, Yy1, Dnajc19, Lrrc17,
Met, Gtf2ird2, Alkbh1, B3galt6, Rpl29, Nhlrc2, Amotl1, Nceh1, Zbtb26, Rasa2, Rgs9, Lrrc15, Ints5, Kdm4a, Kif5b, Aak1, Trappc1, B3gnt9, Ptgs1, Gna13, Prf1, Rasl10b, Cntln, Scube3, Tubb4b,
H2-Q10, Wrn, Mtmr10, Slc38a1, Il18rap, Cabyr, Cnr2, Lgals7, Tprkb, Pik3r2, Mad2l2, Fnbp1, Ing4, Cadps, Tradd, Hoxd13, Coxfa4l3, Mras, Slmap, Gm9945, Hpdl, Hbp1, Kcnb2, Tmsb10, Uchl4,
Pltp, Cdk11b, Psmd1, Cul7, Nop2, Esyt2, Dnajc10, Nfe2l1, Pou4f1, Kyat1, Bclaf3, Mapkap1, Samd10, Naa60, Sbk2, Pgs1, Bdp1, Derl3, Cul3, Tmem185b, Cux1, Tdg, Klc4, Zfp385b, Sec16b,
Itgb3, Tcf7, Wdr74, Med18, Ebna1bp2, Lrrcc1, Hoxb3, Hif3a, Gba2, Rab14, Zfp764l1, Lrp5, Gprin1, Pbp2, Rab22a, Prr35, Ankrd26, Cckbr, Tagap, Pten, Ocel1, Prrc2c, Selenow, Yaf2, Kcnh2,
Ccnjl, Gm10719, S100a11, Crhr1, Pdgfrl, Cdk5rap3, Kcnn2, Nmrk1, Macf1, Zcchc17, Adad1, Mamld1, Farsb, Kbtbd8, Bad, Rap1gap, Vac14, Zfp280b, Sugt1, Adamtsl1, Mbip, Edaradd, Cct6b, Slc31a2, Chmp1b2,
Atp10d, Slco4a1, Uvrag, Slc68a1, Psph, Rab34, Ric8a, Fgf9, Adad2, Epcam, Tut1, Catsperz, Vps8, Apoc4, Wwox, Kif2c, Cpe, Ormdl2, Cimap3, Hnrnpf, Dsc2, Htr1d, Armc3, Slc5a5, Dgki,
Nkx6-1, Gnb1, Gucy1a1, Epn3, Fosl1, Ppil6, Ptpn5, Mageb16, Dctn4, Adprhl1, Pi16, Nfkbiz, Gm44503, Plagl2, Tmem106c, Frmd6, Arhgap28, Alpk1, Cacna1s, Maml3, Mdn1, Phyhipl, Psmg3, Ywhaz, Trav6-3,
Traf3ip3, H2-Q4, Gcnt1, Nova2, Zfp457, Btg3, P2ry6, Taf9b, Thrap3, Saxo4, Sema5a, Coq6, Kctd8, Polr3e, Fbn2, Vmac, Nit2, Acads, Lgi4, Fam13a, Samhd1, Vcpip1, Oxct1, Tasor, Ago1,
Elavl4, Copg1, Clk1, Ffar2, Dyrk2, Gpr132, Pcdha12, Acsm5, AU018091, Fhod1, Stk40, Ska1, Rhbdd2, Ptpn9, Abcg1, Kcnk13, Pknox2, Dcaf12, Blvrb, Ly6a, Tmem170b, Zfp988, Sox5, Mau2, Pqbp1,
Herc1, Foxs1, Zfp747l1, Cenpx, Chaf1a, Nsmce3, Eef2kmt, Cdca4, Spaca9, Itgad, Mpc1, Grb2, Ing1, Mmp19, Tmeff2, Nipal3, Pla2g5, Slc5a1, Mcrip2, Dnajc7, Ikzf5, Tlk1, Sympk, Surf1, Ankrd34c,
Kcnb1, Cnn3, Mgst2, Tnfsfm13, Lacc1, Idh3g, Dgkz, Tspan33, Prr29, Tfr2, Vamp1, Rpe, Lsm10, Kng2, Zfp688, Pax9, Ddo, Spata2, Atrnl1, Capn6, Pkd1, Nectin2, Grip1, Hs3st6, Gzme,
Tmco1, Pdk2, Cfap97d1, Dis3l, Acsbg2, Cdk5r2, Grsf1, Zfp462, Fam193a, Esf1, Tcea1, Synj1, Lysmd1, Clybl, Emc7, Csnk1g2, Gm9817, Gulp1, Tsks, Slc6a9, Gm10549, Aldh5a1, Parg, Ugp2, Cacna1h,
Tnnt1, Hemk1, Eif3f, Rnf215, Spaar, Cltc, Vps13d, Babam1, Galt, Sorcs1, Psd4, Nudt7, H2ac23, Limd1, Trmu, Kng1, Kank2, Tyms, Ca10, Rab40c, Klhl7, Igsf10, Mplkip, Ephx2, Zcchc24,
Cd101, Rragd, Kcna6, Asf1b, Erich6, Adam17, Ndufa11, Mbnl3, Zwilch, Ccnk, Vegfb, Ldhb, Gask1b, Jakmip2, Avil, Gm26965, Prss52, Cacybp, Zfp235, Raly, Enoph1, Brwd3, Caml, Czib, Lama1,
Zkscan14, Rps19, Zfp710, Rap1gap2, Rufy4, Rps6ka6, Tnfrsf8, Rsbn1l, Ski, Ctsz, Gata2, Rps7, Prelp, Myo3a, Trav14-1, Parp9, Six5, Col14a1, Isg20, Skap1, Slc6a13, Dcaf17, Ncor2, Rab11fip3, Psrc1,
Bend7, Eml5, Ctnnd2, Srp19, Syce3, Slc9a1, Cdon, Doc2b, Ero1a, Hoxd10, Sik1, Ralgps1, Golgb1, Cntrl, Pnrc1, Gab3, Rpain, Rpl26, Slc27a3, Osbpl3, Abo, Erp44, Gga3, Cbx4, Edem3,
Zfp1004, Txndc5, Ahcyl2, Epm2a, Huwe1, Pcyt1a, Clasrp, Dnase1l2, Tufm, Dus3l, Celsr3, Brca1, Rln1, Gcnt4, Zmat5, Mat2b, Sos2, Prss12, Rnf44, Fv1, Ascl1, Serinc1, Aldh3b1, Tspan1, B4galnt1,
Timm17a, Adrb3, Adgrl4, Sparcl1, Prdm13, Prdx6, Accsl, Adora2a, Mcm2, Chek2, Cmc4, B3gat3, Agtrap, Arhgef15, Cep68, Pcgf6, Afdn, Stx7, Flot1, Ido2, Ripor1, Ndst3, Gtf3c1, Pcdhgc4, Slitrk2,
Gm9996, Foxk1, Asxl1, Sdc3, Cept1, Mboat7, Fra10ac1, Abhd11, Trim27, Stk38l, Kif16b, Pgap4, Ftl1, Pacsin2, Phf14, Susd3, Phtf2, Birc6, Zfyve9, Camsap1, Lbr, Mief1, Lyn, Dot1l, Lonp2,
Paox, Scube1, Casp7, Trmt44, Jak2, Slc9b2, Dtnbp1, Pabpc1l, Sncb, Telo2, Dnah17, Wipi1, Niban1, Wipf2, Pdpn, Slc4a8, Alkbh2, Slc18a3, Mier1, Sntg1, Glrx3, Gtpbp6, Ap1m1, Slc7a4, Gm8113,
Golm1, Ark2c, Uqcrfs1, Ube2i, Bnc1, Pcdh1, Slc6a20a, Nup58, Tmem181a, Tmem132d, Gnas, Srek1ip1, Kat7, Mab21l2, Ccdc86, Hmox2, Zmiz2, Cisd1, Sesn3, Creb3l2, Klhdc9, Uqcrq, Tfap2c, Cenatac, Mtrf1l,
Rif1, Pitpnb, Ralgds, Ift22, Pwwp2b, Rnf138rt1, Pigw, Plin1, Psap, Esr1, Dusp4, U90926, Hccs, Ddx55, Mpz, Ppm1f, Galk1, Tgfa, Daam2, Tarbp1, Dxo, Rpl17, Maip1, Mcts2, T
